Transcription factor: THAP8 (THAP domain containing 8)
Species: Homo sapiens
Database: ChEA3 tissue library, endocrine glands
Content: genes co-expressed with the factor in samples of this tissue

Co-expressed genes (300):
KRT18P65, TLK2P1, AC005255.5, STRA8, RP11-726G23.12, CCL3L1, SEPTIN10P1, KRT18P25, CTD-2132H18.5, RP1-321E8.5, KRT16P3, KRT18P46, TRIM60P13, NUCKS1P1, SLC25A14P1, OTX2, OR2R1P, RP11-292B8.2, KRT18P16, ZSCAN5B, ZNF723, GCKR, TPTE2P3, ST13P2, AK4P6,
APOOP5, ATF4P3, TEX14, MEIOB, KRT18P38, WHR1B, KRT18P55, RBM46, RP11-50D9.1, FABP5P11, CCDC121, THAP11, FRG1GP, MXRA5Y, AC092718.1, EZHIP, ACY3, RP11-123C21.2, RPL21P119, CYCSP45, CCL3, SPINK2, ATP6V0A4, IRX5, CEP63,
ST13P18, RP11-458F8.3, HMGB1P21, CLPS, OSBPL5, MTND5P13, PAGR1, ZSCAN4, BIK, ZC2HC1B, RP11-67P15.1, AC138645.2, CLEC14A, PSMC1P11, RP11-1396O13.2, RPL21P10, NUDT18, KLF17, RP11-346D6.4, XAGE5, SPANXN1, RPL17P44, GAPDHP32, CTNNA2, MANEAL,
SMARCAL1, RP11-188I24.1, PSMA8, RPL31P61, LARS2, CDHR2, ZNF735, AC073900.4, ABHD10, ENO1P1, UTF1, AC006116.27, FAM193A, LGALS14, REC8, NECAB1, AC016712.2, MAGEH1, SEC11B, KLHL32, TAF12, CLDN18, ANP32BP1, CTH, UPF3B,
KHDC3L, SIM2, DAZL, TCEAL5, VN1R1, SLC18B1, PKD2L2, NDE1P2, BLOC1S1, RGR, NOP16, EXOC1, SPDL1, NDST4, SPATA3, S100PBP, MUC21, EHMT2, WASH7P, GPAT2, RPL7AP64, GRIN3B, GRIP1, DENND10P1, SNAP91,
MTND4P6, COX7A2L, SHLD2P3, RP11-543P15.1, ADGRD2, ZMYND10, ANKRD18CP, RPL34P1, NKAIN3, CARD10, CEP19, GPR21, SHLD2P1, RP11-365F18.3, OR6K1P, DNAH12, NFATC2IP, ERVFRD-1, FCRL1, SLC19A4P, RPS24P8, GRB14, YPEL1, DNAJB5P1, C19orf38,
DAW1, RP11-77H9.1, FOXF1, PLEKHA8P1, MARCHF8, ZBED3, SF3A1, FAM120C, PLEKHD1, DDO, UTP14A, RP11-350G24.2, RP1-273G13.1, ZNF439, CACFD1, RP3-403A15.1, CNTN5, RP5-1056L3.3, IL1RAPL1, SUFU, CPEB3, RP11-312J18.5, KCND1, OR13I1P, CCL3L3,
RPL12P13, ITPRIPL1, SEMA4F, RNF113B, TMEM17, BAG1, AC007325.1, CTD-2651B20.5, RNF168, PRSS36, H2BC1, FUT6, OOEP, FFAR1, CEP164, FDX1P1, RHEBL1, TEX11, B3GAT2, CDX1, USP49, RP11-254G11.1, TUBB8, RP11-566K19.12, DRC12,
ACADM, MTND4P13, PLEKHS1, TRIM71, ANKRD30BP2, MYO3B, PDCD4, SLC7A3, AL365202.1, ZP1, DDX60, TEKT3, AC026271.5, IGSF5, NLRP14, ATP8B3, DPPA3, AC091493.1, HDDC3, CLVS1, DDX43, RP11-617J18.1, FAM222B, RP11-64B16.2, RP11-151F5.2,
P2RX3, PDLIM2, HOXC6, VSX2, SLC52A1, RP11-1016B18.1, PPARA, SV2C, RPL23AP15, SLC25A33, TMEM87B, AC079834.1, BTBD7P1, SPATA1, SLC35B4, STK33P1, WHR1, TADA2A, HMGB1P5, STMP1, TBX21, HNF4A, CPM, ANKRD19P, PCDHGB6,
METTL15, CTD-2192J16.20, ENAM, LIN28A, ST8SIA1, TMEM265, LMOD3, SPATA4, FOXG1, USP9YP3, PDIA3P1, RP11-333E13.4, EID1, RFWD3, MRPS22, DPEP1, HLA-DQB2, CIMIP2A, RPL13AP2, AGPAT5, LENG9, RNF7, ADAM5, RP11-9J18.1, DEPDC4,
GSTA2, BUB3P1, MACC1, TIPE3, RPAP3, RBM42, GTF2H3, VRK3, RAD51, STK31, RASSF6, RAD9A, RP11-44M6.3, HROB, BUB1B, TEX9, GPR35, BTN2A3P, KCNH6, FUZ, YBX2, DYDC1, DPY30, TPH1, OGG1
